Organism: Homo sapiens
Source: Rat Genome Database disease ontology annotations
Evidence codes: EXP inferred from experiment; IAGP association of genotype and phenotype

Genes annotated directly (3):
- CDHR1 (cadherin related family member 1): IAGP from ClinVar PMID:25741868
- CRLF1 (cytokine receptor like factor 1): IAGP from ClinVar PMID:25741868
- PROM1 (prominin 1): EXP from CTD; IAGP from ClinVar; IAGP from OMIM; 5 more

Disease: cone-rod dystrophy 12
A cone-rod dystrophy that has material basis in homozygous or heterozygous mutation in the PROM1 gene on chromosome 4p15.
Identifier: DOID:0111019
Synonyms: CORD12
Parent terms: is a cone-rod dystrophy
